GO term: positive regulation of cyclin-dependent protein serine/threonine kinase activity
Species: Candida albicans SC5314
Database: Gene Ontology annotations
Description: Any process that activates or increases the frequency, rate or extent of CDK activity.
Identifier: GO:0045737
Parent terms: is a regulation of cyclin-dependent protein serine/threonine kinase activity; is a positive regulation of cell cycle; is a positive regulation of protein serine/threonine kinase activity; is a positive regulation of cyclin-dependent protein kinase activity
Aspect: biological process
Evidence codes: IEA electronic annotation

Genes annotated directly (1):
- TFB3 (TFIIH/NER complex subunit): acts upstream of or within, IEA
